SP8 (Sp8 transcription factor)
Homo sapiens, ChEA3 tissue library, skin

Content: genes co-expressed with the factor in samples of this tissue

Co-expressed genes (300):
TRIM35 NOVA2 EPPK1 BCL6 ID4 SPRY1 DLG5 ZNF273 FOXQ1 HS3ST4 BCL11B TET3 LRP4 LAMB4 SH3BP2 IL20RA NAP1L2 OTUD7A KLF5 CTNNBIP1 BTC LONRF1 LCE5A NMNAT3 OTUD1
PPP4R3A CLDN8 GATM HIPK1 KLRF2 RP11-569G9.7 AXIN2 P2RY1 GRHL2 KRT77 MBTD1 TANC1 H3-3A PANK1 CLEC2A CD9 BTBD16 AADACL2 LRRC1 SIAH1 XK MAF ETV3 TMPRSS11GP FGFR2
SRSF2 ARHGEF35 AC025335.1 PHYHIPL GCH1 CDX4 GJA1 KIF21A NAB1 CD1A NPY1R TFAP2C PARD6G GIPC2 KDM2B LDLRAD3 COBL PCMTD1 CPEB2 PDCD4 RAB14 KLF11 GRIP1 TRA2A NPTN
TUSC1 YTHDC1 SLC19A2 RP11-35D5.4 ZBTB18 ANO1 HAL RMND5A YTHDF2 CH507-9B2.9 BMP7 SIPA1L3 RAB6A SKOR2 FOSL2 MKRN1 TSPAN13 CLINT1 PDZD2 ANKRD46 SLC6A2 UBE4B PPP1R14C FAM135A CCDC152
SULT1E1 GLTP GAN MAP4K5 CPEB3 RNF149 AUTS2 SLC22A5 FBXW7 GATA3 PPM1B NECTIN4 CLCN3 TRIT1 TUFT1 USP6 DLG2 BCL11A NHLH2 RAB3D STK24 PROM2 EGLN1 GLCCI1 ZC2HC1A
LSM14A TNFRSF13C ZFAND6 PLEKHF2 IRF2BPL ZBTB16 RALA HECA CD1E NMU C11orf71 PCDHB4 NEBL MYLK4 POLR2M PPP1R2 TPRG1 SPAG16 PIK3C2B RTN1 ADRB2 GDPD2 VPS36 AQP3 MIR1199
AFF1 UNC5CL MPP7 KMT2E SLC22A3 VANGL2 SS18L1 HESX1 POU3F1 PERP TPSG1 LRIT2 SLC28A3 PREPL CDC37L1 MAFB ENDOU RERGL CA13 CLDN16 ZNF711 ZBTB43 YTHDF1 CYP4X1 ANKRD62P1
PPM1L MAP3K1 MMD MAT2B SH3RF2 TTC22 N4BP2L1 MYB TNFRSF19 RAB1A KY MEAF6 SRRM1 CLPX CUL4A ACADL OVCH2 SIK1 EGR3 YPEL2 NDFIP2 MRFAP1L1 CCL15-CCL14 BPIFC ARGLU1
REEP1 FAM153A PPP6C SLC49A4 OR7E28P LRATD1 RETREG1 PLEKHA1 PAQR3 UVSSA CNTNAP3B H3-3B AFTPH CACNA1H FOXO1 TTC32 CTD-2287O16.1 ARL6IP6 OARD1 CNTD1 GLB1L3 GCA CLDN23 L3MBTL4 MAL2
AK4 BRWD3 ZNF418 MTATP6P26 CYP26B1 CMIP WIF1 GABARAPL2 GAL3ST4 HOPX ITM2B GPBP1L1 ARHGAP40 KIF13A ANGPTL5 FEM1B SLC9C1 ITPRID2 PDK4 UBE2E2 SRGAP2C RORA CLCN4 ELMOD1 C5orf46
FAM153B SLC15A1 SORD PTMA ZNRF2 PSMD5 RIOX2 CLDND1 MTND5P26 ADSS2 CREBBP RALYL IL33 GALNT1 HNRNPA0 SMNDC1 RAB40B NIPAL1 GTF2IP1 SERPINB13 AL928654.7 PRRC1 SOX21 NHSL1 KLRA1P
P2RY14 RABL2A PHYHIP PLA2G4D TOB2 MYRFL GAS1 SMIM13 IQANK1 HOMER2 ARAP2 C1orf210 RPL23 CHPT1 PHF10 CTD-2290C23.1 ARHGAP12 PCF11 DAPL1 ISOC1 NCCRP1 MTMR11 IFNLR1 NDUFA5 WNT16
